# lymphocyte chemotaxis

Organism: Bos taurus
Source: Gene Ontology annotations
Aspect: biological process
Evidence codes: IEA electronic annotation; ISS sequence or structural similarity

The directed movement of a lymphocyte in response to an external stimulus.

Genes annotated directly (2):
- CCL3 (chemokine (C-C motif) ligand 3): involved in, ISS
- CXCL17 (C-X-C motif chemokine ligand 17): involved in, ISS; IEA

Genes annotated directly: involved in, IEA (5):
CXCL16 GPR15LG GPR25 LOC112442293 MSMP

Further genes annotated to more specific terms (6):
- CCL26 (C-C motif chemokine ligand 26)
- CXCL10 (C-X-C motif chemokine ligand 10)
- CXCL11 (C-X-C motif chemokine ligand 11)
- CYP7B1 (cytochrome P450 family 7 subfamily B member 1)
- GPR183 (G protein-coupled receptor 183)
- SLC12A2 (solute carrier family 12 member 2)

Identifier: GO:0048247
Parent terms: is a leukocyte chemotaxis; is a lymphocyte migration
Child terms with annotated genes: T cell chemotaxis (7); B cell chemotaxis (1)
